Organism: Homo sapiens
Source: Enrichr library Rummagene transcription factors
Set type: gene sets mined from supplementary tables of open-access papers
Resource: https://rummagene.com/

Genes (96):
ASTN2, PMEPA1, ROR1, NEUROG2, LRRC30, TPK1, PMP2, PDZRN3, H4C6, TNS1, SCARB2, ZNF704, ACLY, ZFHX3, DACH1, GALNT17, EBF1, ZNF679, H4C8, SLC24A2, NDUFAF2, BCL2, SLC28A3, TMOD1, PGAP1,
H4C3, STAC, ZNF423, ASPH, NFE2L1, MAPKAP1, RASA4, NRSN1, THADA, TMEM132D, RASA4B, ZNF722, H4C9, MBNL2, PDE8B, FMN1, ACOT12, KCTD16, ZNF735, DPYSL2, MAB21L2, H4C13, NES, POFUT3, NRIP1,
TBX4, MRPS23, SCML4, ACSL1, H4C14, ENO4, SSBP2, TRIM2, SCD, CLDN20, MACROD1, MEIS2, RGP1, H4C12, DCP2, CLSTN2, H4C11, CALM2, IGFBPL1, KLHDC8A, H4C15, GHR, EYA1, KIF26B, NTMT1,
MEGF9, H4C1, PRR16, CADPS, SEMA6D, KRT80, RPS23, CCDC182, CFAP20, NFIB, H4C5, SLC2A1, H4C2, ZNF506, KIF26A, PANK3, H4C16, DIABLO, ATP2B4, H4C4, ZNF486

Gene list: PMC10311050-mmc2.pdf-40-TBX2-AS1 TBX2
Study: PMC10311050
